pontocerebellar hypoplasia type 12
Rattus norvegicus, Alliance of Genome Resources disease annotations

A pontocerebellar hypoplasia that has material basis in homozygous or compound heterozygous mutation in the COASY gene on chromosome 17q21.2.

Identifier: DOID:0112327
Synonyms: COASY-related pontocerebellar hypoplasia; PCH12
Parent terms: is a autosomal recessive disease; is a pontocerebellar hypoplasia
Evidence codes: IEA electronic annotation

Associated genes (1):
- Coasy (Coenzyme A synthase): implicated via orthology, IEA based on COASY (Hsa)
